# negative regulation of antifungal innate immune response

Organism: Mus musculus
Source: Gene Ontology annotations
Aspect: biological process
Evidence codes: IEA electronic annotation; ISO sequence orthology; ISS sequence or structural similarity

Any process that stops, prevents or reduces the frequency, rate or extent of an antifungal innate immune response.

Genes annotated directly (2):
- Usp15 (ubiquitin specific peptidase 15): involved in, ISS; IEA; ISO
- Fam3a (FAM3 metabolism regulating signaling molecule A): involved in, IEA; ISO

Identifier: GO:1905035
Synonyms: down regulation of antifungal innate immune response; down-regulation of antifungal innate immune response; downregulation of antifungal innate immune response
Parent terms: is a negative regulation of innate immune response; is a regulation of antifungal innate immune response
Regulates: negatively regulates antifungal innate immune response
